Transcription factor: SOX21 (SRY-box transcription factor 21)
Species: Homo sapiens
Database: ChEA3 tissue library, endocrine glands
Content: genes co-expressed with the factor in samples of this tissue

Co-expressed genes (300):
GTF2F2P2, OR10AE3P, CYCSP26, HNRNPCL3, BPIFA4P, AC067940.1, RP11-554D15.2, ZNRF2P3, AC003002.4, SETP3, BCRP8, HNRNPCL4, CRCT1, CH17-124M20.1, AC026954.6, LRRC53, GNAT2, LONRF2P2, SUPT20HL1, SAXO1, TMPRSS5, TLK1P1, AC011295.1, FAM74A3, PITX2,
RP11-720N19.1, OR2K2, DIPK1C, PPDPFL, TGM7, RP11-54F2.1, ANKRD34C, MYADML2, H2AC10P, ROPN1, APOA5, SGCG, FCF1P1, TMPRSS11E, TRAV10, DEFA4, RP11-382B18.3, AL022578.1, CLCA1, PXT1, KLF1, RP11-475E11.9, RP11-259G18.1, RP11-311D14.1, AC005077.8,
FXYD3, ZNF324B, TRBV10-3, RP4-614C10.1, HRCT1, PMS2P7, MAB21L1, RP11-797J4.1, CERS3, RP11-336N8.3, SOX3, RP11-343C2.10, APOA4, BTBD10P2, KLHL38, RP11-573M3.3, TREHP1, RP11-90E9.1, FOXA1, RBM14-RBM4, SMR3B, FBXO39, HDC, SOX2, CLC,
RPL12P2, HSD11B1, CTD-2006C1.13, RP4-791K14.2, ANKRD34A, ADRB2, TRIM80P, HOXA13, BNIP3P39, FXYD1, TNMD, MYPN, RFESD, H3-7, AC003002.6, LNP1, GSC, H3C6, HMGB3P22, RP11-211G3.2, CAPNS2, RNF39, TULP1, TRAV26-2, U91328.2,
CTD-3222D19.2, SUMO2P17, C12orf42, SMPX, SOX10, LRRC14B, ENPP7P2, KRT6B, RPS6P7, TRAV4, H2BC20P, VN1R83P, CDC42P1, PACSIN1, RP11-540D14.8, UCP3, ANKRD36BP1, AC008694.3, C2CD4B, AC092570.3, PCDHB6, ABRA, CTD-2224J9.8, LOC100421166, AC004076.9,
NKX2-3, SLC26A3, RP11-3K24.3, PMS2P2, AC008268.2, ASB2, SPRR3, MTCO1P48, CIMAP1A, PAX7, ADGRF3, PMS2CL, LIN28AP1, RP11-195F19.5, AL590762.11, RAB4B-EGLN2, RP11-578F21.1, SDR16C5, SEPTIN7P9, CAV3, PCARE, CH17-270A2.2, ADRB1, RTL1, NANOGNBP2,
UBTFL8, FP325317.1, ASPN, ITPRID1, ANKRD2, SLU7, NPM1P24, BEST3, ELF5, SALL4P7, CACNG1, H3C11, TRIM13, AC099535.4, DNAJB4, CTD-2554C21.1, ZGPAT, PRPF3, RTL3, CHRNG, SDR42E2, WRAP53, H2AC12, PMS2P1, AC069368.3,
WNT2, PKDREJ, TFAP2B, RP11-383G6.4, ABCB5, SMTNL2, APOBEC2, NTF4, ING1, PACSIN3, ZBED8, SLC39A2, H4C16, NPPC, H2BC16P, C6orf52, RP11-268I9.1, MAGED4, CSF3, MFSD8, CRYBB3, C19orf81, HELQ, NAP1L1P2, ZC3H11B,
MUC7, DBP, CDH15, CCT6B, RP11-723O4.6, ADCYAP1, PDE4D, HES1, CTC-441N14.4, RPS2P45, PON3, TRAF6, KERA, CLDND2, CEP83, SNHG33, ZNF8-ERVK3-1, EGFLAM, ATF1, CAPN6, NPM1P14, ARHGAP11B, PUS1, ZIC4, TUBA5P,
RP11-210N13.1, HSD3BP5, ANKRD35, CCR10, RP11-763B22.7, MESTP1, H2BC7, F2, MLIP, MYOZ2, SLC10A1, ALDOB, AL358113.1, ASB5, ZNF474, HNRNPA1P69, TLE4, LMOD2, H2BC21, RPL32P3, HCRTR1, MFRP, TMEM69, TBC1D23, CCNK,
CILP, ICOS, CHEK2P2, AC000078.5, USP43, TCF15, EAPP, PI16, H2BC15, POU5F1P3, RP11-849F2.7, TRAT1, CTB-52I2.4, METTL1, RBAK-RBAKDN, EIF1AX, ITM2A, EEF1A1P2, RBFOX1, IL32, ZNF586, AC018755.18, RP3-472M2.2, OLFM4, ANGPTL7,
GJA1P1, CLDN8, OR13E1P, CDKL1, FCGR2A, WBP1, PLIN5, MFAP5, PRMT1P1, ATP6V1B1, DNAJB12, PPP1R3D, H2BC6, C12orf57, H2BC8, PPM1B, CNOT4, EMX2, POU2F3, NPHP3-ACAD11, AKR7A3, AD000671.6, CPSF1P1, PROCA1, RP11-174O3.3
